GO term: postsynaptic density assembly
Species: Canis lupus familiaris
Database: Gene Ontology annotations
Description: The aggregation, arrangement and bonding together of a set of components to form a postsynaptic density, a region that lies adjacent to the cytoplasmic face of the postsynaptic membrane at excitatory synapse.
Identifier: GO:0097107
Synonyms: post synaptic density assembly; post-synaptic density assembly; PSD assembly
Parent terms: is a postsynaptic density organization; is a postsynaptic specialization assembly; part of excitatory synapse assembly
Child terms with annotated genes: gephyrin clustering involved in postsynaptic density assembly (4)
Aspect: biological process
Evidence codes: IEA electronic annotation

Genes annotated directly: involved in, IEA (4):
SHANK3, C1QL3, C1QL2, CSMD2

Further genes annotated to more specific terms (4):
- NRXN2 (neurexin 2)
- NRXN3 (neurexin 3)
- ZDHHC12 (zinc finger DHHC-type palmitoyltransferase 12)
- NLGN2 (neuroligin 2)
